# PMC11247557__F9

Organism: Homo sapiens
Source: Harmonizome dataset PFOCR Pathway Figure Associations 2024
Set type: pathway
Association: protein-pathway associations extracted from figures in published literature
Measurement: association by literature curation

Pyroptotic macrophages promote proliferation and chemotherapy resistance of peripheral T‐cell lymphoma via TLR4 signaling pathway (Pathway Figure Optical Character Recognition, )

Genes (8):
XIAP, BIRC3, TLR4, GSDMD, BCL2, TRAF1, NLRP3, CFLAR

Study: PMC11247557
Link: https://pfocr.wikipathways.org/figures/PMC11247557__F9.html
